Gene set: Inclusion body myositis
Species: Homo sapiens
Database: Enrichr library Rare Diseases GeneRIF Gene Lists
Set type: genes associated with a disease
Resource: https://www.ncbi.nlm.nih.gov/gene/about-generif

Genes (141):
MLF1, NOS2, NF1, NFKBIA, SERPINA3, HLA-B, ICAM1, HLA-DRB3, FOXO3, KIN, KEAP1, APP, IL6, TIMP1, NCAM1, ITGB2, METTL21A, SOD2, NT5C1A, CXCL8, TARDBP, S100A8, VEGFA, TLR9, NGFR,
IL4, HNRNPA1, LOC643387, CXCR4, IQGAP1, TNFSF4, RTN4, TLR3, S100A9, SIRT1, TLR2, BACE1, LDB3, APOE, TNFRSF4, PLAAT4, MYH2, MAP1LC3A, SYNM, HLA-DQA1, MX1, TLR4, OPTN, HLA-DQB1, HLA-G,
TNF, CHRNE, AGER, HMGB1, DEFB103B, NPLOC4, HSPA1B, CD274, VCAM1, IFNA1, UBB, LILRB1, GSN, PKM, TREX1, IFNG, MIF, NBR1, GNLY, ANG, NFE2L2, EMD, MME, DAG1, ITGA4,
METTL22, HNRNPK, VCP, LMNA, CNBP, NUS1, NFKB1, ACTA1, HSPA4, CRYAB, HSPA1A, CDK6, UFD1, RIGI, HSF1, TGM2, TTR, BTNL2, NOTCH4, ATOH8, DYSF, PTPN22, SPARC, VCPKMT, FYCO1,
IFNB1, EGF, HLA-C, CST3, MMP9, SQSTM1, MAPT, WASHC5, ASPSCR1, CD36, TOMM40, ATP5IF1, HNRNPA2B1, DNAJB6, HSP90AA1, NAGK, APBB1, CD47, SOD1, HLA-F, BACE2, THBS1, HLA-A, FBXO32, HSPA8,
CCR5, MMP2, MSTN, SLC25A4, TIMP2, GNE, DES, ABCC8, KLRK1, AOC3, PARK7, HSPA5, CRYBA2, FUS, RELA, HLA-DRB1
